Gene list: lipid localization
Species: Danio rerio
Database: FishEnrichr library Phenotype GeneRIF Predicted zscore
Set type: genes predicted for the term from their co-expression with genes already linked to it

Genes (40):
angptl2b anxa3a aqp8a.1 cav3 cavin1b cd2ap cd36 cdo1 cfl1l chrnd cobl col18a1a col1a1b col4a5 col4a6 cyp3a65 fabp2 fat1a gamt gatm gja2 itga6b itgav itgb3a jupa
lum myo1cb myo5b ntn5 slc26a2 slc34a2a smyd1b smyhc1 sparc tm4sf4 tm4sf5 tnnt2c tnnt3a tp63 vdac2
